Organism: Mus musculus
Source: miEAA, GO Annotations indirect mature

microRNAs (18):
- mmu-miR-1190
- mmu-miR-124-3p
- mmu-miR-15a-5p
- mmu-miR-15b-5p
- mmu-miR-16-5p
- mmu-miR-1906
- mmu-miR-1907
- mmu-miR-195a-5p
- mmu-miR-1968-5p
- mmu-miR-214-3p
- mmu-miR-24-3p
- mmu-miR-299a-3p
- mmu-miR-322-5p
- mmu-miR-411-5p
- mmu-miR-497a-5p
- mmu-miR-761
- mmu-miR-770-3p
- mmu-miR-883a-5p

microRNA set: regulation of phagocytosis (GO:0050764)
